Organism: Homo sapiens
Source: Gene Ontology annotations
Aspect: biological process
Evidence codes: IDA direct assay; TAS traceable author statement

Genes annotated directly (2):
- MRE11 (MRE11 double strand break repair nuclease): involved in, TAS PMID:8530104
- RAD50 (RAD50 double strand break repair protein): involved in, IDA PMID:8756642

Further genes annotated to more specific terms (3):
ANKLE1 TERF2 ZSCAN4

GO term: regulation of mitotic recombination
Any process that modulates the frequency, rate or extent of DNA recombination during mitosis.
Identifier: GO:0000019
Parent terms: is a regulation of DNA recombination
Regulates: regulates mitotic recombination
Child terms with annotated genes: regulation of telomere maintenance via recombination (1); negative regulation of mitotic recombination (3)
